Gene set: Broad chest
Species: Homo sapiens
Database: Enrichr library DisGeNET
Set type: genes associated with a disease
Resource: https://www.disgenet.org

Genes (9):
MAP2K1, TRAPPC2, XYLT2, CHST3, CILK1, FUCA1, BRAF, DYM, PTPN11
